Organism: Rattus norvegicus
Source: Rat Genome Database disease ontology annotations
Evidence codes: ISO sequence orthology

Genes annotated directly (1):
- Tle6 (TLE family member 6, subcortical maternal complex member): ISO from OMIM; ISO from ClinVar PMID:25741868

Disease: oocyte/zygote/embryo maturation arrest 15
An oocyte/zygote/embryo maturation arrest that is characterized by severely impaired zygote formation despite ovulation proceeding normally and retrieved oocytes appearing normal that has material basis in homozygous mutation in the TLE6 gene on chromosome 19p13.3.
Identifier: DOID:0061317
Synonyms: OZEMA15; preimplantation embryonic lethality 1; PREMBL1; TLE6-related condition
Parent terms: is a autosomal recessive disease; is a oocyte/zygote/embryo maturation arrest; is a Embryo Loss; is a Female Infertility
